Muscle atrophy
Homo sapiens, miEAA, MNDR precursor

microRNAs (51):
- hsa-mir-19b-2
- hsa-mir-146a
- hsa-mir-376c
- hsa-mir-145
- hsa-mir-497
- hsa-mir-210
- hsa-mir-379
- hsa-let-7i
- hsa-mir-125a
- hsa-mir-299
- hsa-mir-22
- hsa-mir-320a
- hsa-mir-214
- hsa-let-7c
- hsa-mir-148a
- hsa-mir-34a
- hsa-mir-221
- hsa-mir-151a
- hsa-mir-99b
- hsa-mir-199b
- hsa-mir-222
- hsa-mir-21
- hsa-mir-199a-2
- hsa-mir-146b
- hsa-mir-155
- hsa-mir-362
- hsa-mir-28
- hsa-mir-19b-1
- hsa-mir-223
- hsa-mir-126
- hsa-mir-432
- hsa-mir-29c
- hsa-mir-107
- hsa-mir-195
- hsa-mir-140
- hsa-mir-100
- hsa-mir-335
- hsa-mir-154
- hsa-mir-143
- hsa-mir-501
- hsa-mir-30a
- hsa-mir-495
- hsa-mir-452
- hsa-mir-103a-2
- hsa-let-7e
- hsa-mir-130a
- hsa-mir-381
- hsa-mir-132
- hsa-mir-199a-1
- hsa-mir-487b
- hsa-mir-103a-1
